GO term: glyceraldehyde-3-phosphate dehydrogenase (NAD+) (phosphorylating) activity
Species: Aspergillus nidulans FGSC A4
Database: Gene Ontology annotations
Description: Catalysis of the reaction: D-glyceraldehyde 3-phosphate + phosphate + NAD+ = 3-phospho-D-glyceroyl phosphate + NADH + H+.
Identifier: GO:0004365
Parent terms: is a glyceraldehyde-3-phosphate dehydrogenase (phosphorylating, [NAD(P)+] ) activity
Aspect: molecular function
Evidence codes: IBA biological aspect of ancestor; IEA electronic annotation; IMP mutant phenotype; ISA sequence alignment

Genes annotated directly (2):
- ANIA_02583 (glyceraldehyde-3-phosphate dehydrogenase (phosphorylating) gpdC): enables, IBA
- gpdA (glyceraldehyde 3-phosphate dehydrogenase GpdA): enables, IMP PMID:3066699; IBA; IEA; ISA PMID:3066699
